SMYD3 (SET and MYND domain containing 3)
Homo sapiens, ChEA3, ARCHS4 co-expression library

Content: the 300 genes whose expression follows the factor's most closely across public RNA-seq samples

Co-expressed genes (300):
GTSF1, NDUFC1, UBE2L3, RHOXF2, TOMM5, PRAME, CDC45, PARK7, PSMB5, PSMB1, ATP5PO, GATA1, UFD1, EBP, MRPL21, ABCB9, YIF1B, DEFA7P, RPL15, EEF1E1, NDUFS5, SWI5, NDUFV2, NHP2, RAPGEF1,
BRK1, CTCFL, RANBP1, VDAC3, ABCB10P4, TPI1, NME1, OST4, NUTF2, KLF13, GTF3C6, NDUFA6, SNRPC, CPED1, SSBP1, CFAP161, SNRPD2, ATP5MC1, RBX1, SBNO2, LSM3, CKS1B, ACP1, CIC, AIG1,
OR4A49P, MRPL11, GAGE1, PSMA4, RXRA, EHBP1L1, PPBPP2, ACAT2, CHMP4B, GAGE12F, GAGE12G, CCT8, PPP1R9B, VDAC2, NFE2L1, YDJC, STAT6, UQCRH, BRIX1, SNRNP40, ILF2, MINK1, GSTA6P, SNRPG, DAD1,
OGFR, LSM1, ATP5F1C, SCGB1C2, COPS6, ACSM3, RSU1, ETFA, MEIOB, GCAT, LY6G6F, SBF1, ATXN7L3, MLLT6, COX6A1, LAMP1, HAUS1, PSMA7, PSMB3, WHAMMP2, ZBTB7B, SUN2, ZSWIM8, LRRC75A, MTCH2,
DNM2, EIF3I, ATP5PF, TOMM6, PSMD14, NAT8B, NDUFAF3, TIMM17B, OR51B4, ROMO1, KIF1C, LRP10, MRPL22, PRDX6, YIF1A, DDX11L9, COXFA4, MRPL55, ZC3H7B, ARHGAP6, MAGOHB, COA3, ATP5PB, TAOK2, ABR,
DDX11L2, PRKACA, SMIM30, SAGE1, HSD17B10, CDC42BPB, KDM2A, MYO9B, MRPL40, LSM2, NDUFB8, PRDX4, CSNK1D, PSMB7, EXOSC8, SKI, ATP5IF1, ZMIZ2, SPDYC, EMC3, GRINA, PRDX3, PNPLA6, SRRM2, CAVIN2,
SEPTIN9, BCL9L, OSTC, TMEM14C, NMU, RAB35, GMNN, CENPN, PHPT1, MAP3K7CL, PLEKHM2, PCMT1, SKP1, RPL23AP7, AQP10, TLE5, SDHAF3, GFI1B, CLEC1B, NDUFA5, MDH2, METTL5, UPF1, NT5C3A, GET1,
KDM5C, MCL1, TREML1, TMEM14B, HIGD1A, PSMB2, DERA, GSTP1, DGUOK, MPC2, EXOSC3, ISY1-RAB43, PLA2G12A, SRP9, LENG8, OIP5, SRP14, TNIP1, DYTN, MVP, ARAP1, DNAJB2, VRK1, DIMT1, COX5A,
PRIM1, EFHD2, MARK2, SCGB1C1, DSCR8, SEC13, PIP4P2, NACC1, SMCR8, SLC25A5, ANAPC11, ECH1, PSMA2, EIF4EBP1, GNAI2, DTYMK, GLRX3, NFKB2, ARHGEF11, NDUFAB1, IFT25, GP6, DNAJC9, WDR82, NDUFB3,
BEND2, PLXNB2, TIMM10, STON2, UQCRC1, TMEM258, SF1, DDX11L10, MGAT1, HLA-A, FDPS, MRPL16, MLH3, NOTCH2, MRPL13, KHNYN, RAB4A, FOSL2, PAIP2, KIF28P, GAK, SNRNP70, CABP5, TMEM259, SSX1,
ANAPC2, SCFD2, DAB2IP, ERGIC1, UBE2T, FBRS, NOP9, LSM7, MRPL37, SNU13, MAP3K11, PCNX3, ERF, DYNLL1, TRAPPC6A, SIRPA, IQSEC1, HNRNPUL1, ACRBP, MORF4L1, KMT2D, PBX2, HGD, PSMG1, E2F6P4,
SARNP, CEBPB, SNAP23, PRR12, NDUFA13, GINS2, CCDC175, VWDE, POP7, KIF2A, CNPY2, DLST, IGF2R, IL4R, COX7A2, GNB2, UQCR10, RGS18, EMC4, TNFRSF14, MKNK2, NDUFA8, GPN3, WDTC1, NEURL4
